Phenotype: resistance to chemicals: increased (3,4-dichloroaniline)
Species: Saccharomyces cerevisiae S288C
Database: Saccharomyces Genome Database phenotype annotations
Parent terms: is a resistance to chemicals: increased

Genes whose perturbation gives this phenotype (52):
- ARC15 (Arc15p): null, heterozygous diploid, competitive growth, increased resistance to the IC20 concentration of 3,4-dichloroaniline relative to wt PMID:36087727
- ARH1 (NADPH-adrenodoxin reductase): null, heterozygous diploid, competitive growth, increased resistance to the IC50 concentration of 3,4-dichloroaniline relative to wt PMID:36087727
- AUR1 (inositol phosphorylceramide synthase): null, heterozygous diploid, competitive growth, increased resistance to the IC50 concentration of 3,4-dichloroaniline relative to wt PMID:36087727
- CBK1 (serine/threonine protein kinase CBK1): null, heterozygous diploid, competitive growth, increased resistance to the IC50 concentration of 3,4-dichloroaniline relative to wt PMID:36087727
- CDC25 (Ras family guanine nucleotide exchange factor CDC25): null, heterozygous diploid, competitive growth, increased resistance to the IC50 concentration of 3,4-dichloroaniline relative to wt PMID:36087727
- CDC28 (cyclin-dependent serine/threonine-protein kinase CDC28): null, heterozygous diploid, competitive growth, increased resistance to the IC50 concentration of 3,4-dichloroaniline relative to wt PMID:36087727
- CDC34 (SCF E2 ubiquitin-protein ligase catalytic subunit CDC34): null, heterozygous diploid, competitive growth, increased resistance to the IC50 concentration of 3,4-dichloroaniline relative to wt PMID:36087727
- CDC37 (Hsp90 co-chaperone CDC37): null, heterozygous diploid, competitive growth, increased resistance to the IC50 concentration of 3,4-dichloroaniline relative to wt PMID:36087727
- CDC5 (polo kinase CDC5): null, heterozygous diploid, competitive growth, increased resistance to the IC50 concentration of 3,4-dichloroaniline relative to wt PMID:36087727
- DED81 (asparagine--tRNA ligase DED81): null, heterozygous diploid, competitive growth, increased resistance to the IC50 concentration of 3,4-dichloroaniline relative to wt PMID:36087727
- ERG10 (acetyl-CoA C-acetyltransferase): null, heterozygous diploid, competitive growth, increased resistance to the IC50 concentration of 3,4-dichloroaniline relative to wt PMID:36087727
- ERV1 (flavin-linked sulfhydryl oxidase): null, heterozygous diploid, competitive growth, increased resistance to the IC10 concentration of 3,4-dichloroaniline relative to wt PMID:36087727
- FAF1 (Faf1p): null, heterozygous diploid, competitive growth, increased resistance to the IC50 concentration of 3,4-dichloroaniline relative to wt PMID:36087727
- GLN4 (glutamine--tRNA ligase): null, heterozygous diploid, competitive growth, increased resistance to the IC50 concentration of 3,4-dichloroaniline relative to wt PMID:36087727
- GNA1 (glucosamine 6-phosphate N-acetyltransferase): null, heterozygous diploid, competitive growth, increased resistance to the IC50 concentration of 3,4-dichloroaniline relative to wt PMID:36087727
- HRR25 (serine/threonine protein kinase HRR25): null, heterozygous diploid, competitive growth, increased resistance to the IC50 concentration of 3,4-dichloroaniline relative to wt PMID:36087727
- HSF1 (stress-responsive transcription factor HSF1): null, heterozygous diploid, competitive growth, increased resistance to the IC50 concentration of 3,4-dichloroaniline relative to wt PMID:36087727
- IPI1 (Ipi1p): null, heterozygous diploid, competitive growth, increased resistance to the IC50 concentration of 3,4-dichloroaniline relative to wt PMID:36087727
- KRE5 (Kre5p): null, heterozygous diploid, competitive growth, increased resistance to the IC50 concentration of 3,4-dichloroaniline relative to wt PMID:36087727
- MCM2 (MCM DNA helicase complex subunit MCM2): null, heterozygous diploid, competitive growth, increased resistance to the IC50 concentration of 3,4-dichloroaniline relative to wt PMID:36087727
- MCM4 (MCM DNA helicase complex subunit MCM4): null, heterozygous diploid, competitive growth, increased resistance to the IC50 concentration of 3,4-dichloroaniline relative to wt PMID:36087727
- MED7 (mediator complex subunit MED7): null, heterozygous diploid, competitive growth, increased resistance to the IC50 concentration of 3,4-dichloroaniline relative to wt PMID:36087727
- MEX67 (Mex67p): null, heterozygous diploid, competitive growth, increased resistance to the IC50 concentration of 3,4-dichloroaniline relative to wt PMID:36087727
- MGE1 (mitochondrial nucleotide exchange factor MGE1): null, heterozygous diploid, competitive growth, increased resistance to the IC50 concentration of 3,4-dichloroaniline relative to wt PMID:36087727
- NCB2 (negative cofactor 2 transcription regulator complex subunit NCB2): null, heterozygous diploid, competitive growth, increased resistance to the IC50 concentration of 3,4-dichloroaniline relative to wt PMID:36087727
- NOC2 (mRNA-binding ribosome synthesis protein NOC2): null, heterozygous diploid, competitive growth, increased resistance to the IC50 concentration of 3,4-dichloroaniline relative to wt PMID:36087727
- ORC4 (origin recognition complex subunit 4): null, heterozygous diploid, competitive growth, increased resistance to the IC50 concentration of 3,4-dichloroaniline relative to wt PMID:36087727
- PIS1 (CDP-diacylglycerol--inositol 3-phosphatidyltransferase): null, heterozygous diploid, competitive growth, increased resistance to the IC50 concentration of 3,4-dichloroaniline relative to wt PMID:36087727
- POL3 (DNA-directed DNA polymerase delta POL3): null, heterozygous diploid, competitive growth, increased resistance to the IC50 concentration of 3,4-dichloroaniline relative to wt PMID:36087727
- RFC1 (replication factor C subunit 1): null, heterozygous diploid, competitive growth, increased resistance to the IC50 concentration of 3,4-dichloroaniline relative to wt PMID:36087727
- RIM2 (Rim2p): null, heterozygous diploid, competitive growth, increased resistance to the IC20 concentration of 3,4-dichloroaniline relative to wt PMID:36087727
- RPA135 (DNA-directed RNA polymerase I core subunit RPA135): null, heterozygous diploid, competitive growth, increased resistance to the IC50 concentration of 3,4-dichloroaniline relative to wt PMID:36087727
- RPL30 (60S ribosomal protein eL30 RPL30): null, heterozygous diploid, competitive growth, increased resistance to the IC50 concentration of 3,4-dichloroaniline relative to wt PMID:36087727
- RSP5 (NEDD4 family E3 ubiquitin-protein ligase): null, heterozygous diploid, competitive growth, increased resistance to the IC50 concentration of 3,4-dichloroaniline relative to wt PMID:36087727
- SAD1 (mRNA splicing protein SAD1): null, heterozygous diploid, competitive growth, increased resistance to the IC50 concentration of 3,4-dichloroaniline relative to wt PMID:36087727
- SEC12 (Sar family guanine nucleotide exchange factor SEC12): null, heterozygous diploid, competitive growth, increased resistance to the IC20 concentration of 3,4-dichloroaniline relative to wt PMID:36087727
- SEC15 (Rab GTPase-binding exocyst subunit SEC15): null, heterozygous diploid, competitive growth, increased resistance to the IC50 concentration of 3,4-dichloroaniline relative to wt PMID:36087727
- SEC24 (COPII subunit SEC24): null, heterozygous diploid, competitive growth, increased resistance to the IC50 concentration of 3,4-dichloroaniline relative to wt PMID:36087727
- SEC7 (Arf family guanine nucleotide exchange factor SEC7): null, heterozygous diploid, competitive growth, increased resistance to the IC50 concentration of 3,4-dichloroaniline relative to wt PMID:36087727
- SPN1 (transcription factor SPN1): null, heterozygous diploid, competitive growth, increased resistance to the IC20 concentration of 3,4-dichloroaniline relative to wt PMID:36087727
- SRP101 (signal recognition particle receptor subunit alpha): null, heterozygous diploid, competitive growth, increased resistance to the IC50 concentration of 3,4-dichloroaniline relative to wt PMID:36087727
- TAF6 (TATA-binding protein-associated factor TAF6): null, heterozygous diploid, competitive growth, increased resistance to the IC50 concentration of 3,4-dichloroaniline relative to wt PMID:36087727
- TAF9 (chromatin modification protein): null, heterozygous diploid, competitive growth, increased resistance to the IC50 concentration of 3,4-dichloroaniline relative to wt PMID:36087727
- TRE2 (putative zinc metalloprotease): null, heterozygous diploid, competitive growth, increased resistance to the IC50 concentration of 3,4-dichloroaniline relative to wt PMID:36087727
- TRS20 (TRAPP subunit TRS20): null, heterozygous diploid, competitive growth, increased resistance to the IC50 concentration of 3,4-dichloroaniline relative to wt PMID:36087727
- TSC11 (TORC2 complex subunit TSC11): null, heterozygous diploid, competitive growth, increased resistance to the IC50 concentration of 3,4-dichloroaniline relative to wt PMID:36087727
- TUB1 (alpha-tubulin TUB1): null, heterozygous diploid, competitive growth, increased resistance to the IC50 concentration of 3,4-dichloroaniline relative to wt PMID:36087727
- UTR5 (Utr5p): null, heterozygous diploid, competitive growth, increased resistance to the IC50 concentration of 3,4-dichloroaniline relative to wt PMID:36087727
- YBL073W: null, heterozygous diploid, competitive growth, increased resistance to the IC50 concentration of 3,4-dichloroaniline relative to wt PMID:36087727
- YDL196W: null, heterozygous diploid, competitive growth, increased resistance to the IC10 concentration of 3,4-dichloroaniline relative to wt PMID:36087727
- YGL069C: null, heterozygous diploid, competitive growth, increased resistance to the IC20 concentration of 3,4-dichloroaniline relative to wt PMID:36087727
- YPP1 (Ypp1p): null, heterozygous diploid, competitive growth, increased resistance to the IC50 concentration of 3,4-dichloroaniline relative to wt PMID:36087727
